glucose metabolism disease
Homo sapiens, Harmonizome dataset DISEASES Text-mining Gene-Disease Association Evidence Scores

Set type: disease
Association: gene-disease associations from automated text-mining of biomedical literature
Measurement: association by text-mining

Genes (1644):
INS, GCG, ALB, LEP, INSR, DPP4, ACE, CRP, PPARG, GCK, GAD2, IGF1, IAPP, IRS1, AKR1B1, APOB, GIP, KCNJ11, SST, AKT1, HBA1, RETN, HBA2, SOD2, SLC2A2,
PPARA, TCF7L2, GLP1R, ABCC8, COG2, NOS3, POMC, HNF1A, PTPN1, LAD1, CAT, IRS2, GHRL, TCF7, GPX1, SLC30A8, IL6, TNF, PPY, SERPINE1, LPL, GPX5, GPX4, APOA1, UCP2,
CD4, HK1, DECR1, G6PC1, IGFBP1, LEPR, HLA-DQB1, SHBG, SREBF1, FTO, NPY, GOT2, CAPN10, ICAM1, FOXO1, RBP4, UCP1, CDKAL1, NAMPT, AGER, HLA-DRB1, LPA, REN, PYGB, PYGL,
HLA-DQA1, HNF4A, APOE, ADRB3, SIRT1, PYGM, TGFB1, IL1B, GCGR, CCL2, IGFBP3, DNAH8, PTPN3, HNF1B, SLC2A1, HLA-DQB3, HHEX, PTPRN, NEUROG3, OGT, MTOR, UCP3, VCAM1, FGF21, IGF2BP2,
PYY, PDX1, PTPRD, PTPN12, FFAR1, GLS2, HMX1, CASP3, GHRH, FOXM1, FBP1, GGT1, PTH, HLA-C, FASN, FN1, GOT1, PAX4, G6PC2, CST3, VWF, PTPN11, PPARGC1A, ADIPOR1, HSD11B1,
ALPL, ALPP, ALPG, CD36, CTLA4, MGAM, WFS1, FOXP3, SELE, IGF2, SCD, AGT, PLG, SLC30A10, EDN1, LIPE, MTNR1B, FABP4, NEUROD1, PON1, NIT1, SCARB1, PTPN22, NR3C1, APOC3,
GPR119, JUN, MC4R, TRH, ADIPOR2, TF, BGLAP, FTH1, SCARB2, FTL, VEGFA, PLAT, KNG1, CETP, GSR, CRH, TXNIP, SUMO4, ATIC, CCN2, INSM2, G6PD, GAST, HLA-DQA2, NPPA,
GAD1, CCK, GH1, PKLR, SERPINA12, PFKM, AOC3, MLXIPL, ZDHHC23, AHSG, NPS, ALLC, CABIN1, PRL, AGRP, GIPR, VDR, GCKR, SELP, STAP2, PKM, PCK1, FABP2, PC, TLR4,
SOCS3, SORD, CSN1S1, HMGCR, ENPP1, NOX4, PDE5A, PLIN1, CD79A, AOC2, PPARD, MAPK8, HK2, MMP9, PTS, NPHS1, NR1H4, CALCA, PRG4, NGF, F2, HLA-B, IGF1R, HLA-A, ABCA1,
FBXL20, BAX, GPR83, CS, ACE2, HMOX1, EIF2AK3, PARP1, KCNQ1, GNRH1, GHR, SERPINC1, FADS1, IDE, GLUD1, SULT2A1, GLO1, FFAR4, APOA2, SIRT2, ETV3, ISL1, AKT2, FOXA2, XBP1,
MTHFR, TNFRSF11B, IFIH1, GAL, B2M, CD40LG, HP, TAC1, HPR, GSTA4, F7, F3, DGAT1, NKX2-2, MMP2, GSTA1, SIRT3, GSTA3, AGTR1, GSTA2, ITGA2B, PCSK1, IGFBP2, AVP, DLL1,
GLIS3, HADH, MAFA, CNR1, ATP6AP2, JAZF1, HFE, CYBA, DPP8, RARRES2, APOA5, CPT1A, HSPD1, STAT3, PNLIP, PTGS2, ITLN1, ATF6, CP, SLC5A2, STK38, TTR, NUDT3, LDLR, BDNF,
DDIT3, INPPL1, FGD1, THADA, GPBAR1, GGT2P, CYP2E1, IL10, PPBP, VPREB1, MTTP, SCN2A, SLC5A11, PRRC2A, ERN1, THBD, FOS, SIRT6, PNPLA2, MBOAT4, SLC2A4, HMGB1, TNNT2, ARL6IP5, CSH1,
CSH2, GIMAP5, ATF4, ACACB, STK11, TPO, NR3C2, GHSR, PER1, TSPAN8, TXN, PPIG, DPP9, CXCL10, ADM, LIPC, TAP1, PER2, SIRT4, IL18, ICA1, CREB1, ST3GAL4, PLTP, HADHA,
UTS2, GAPDH, AMY2A, SOX13, FADS2, CDC123, DDOST, NPPB, NOS2, NR0B2, CALM1, TFAM, PFKFB3, EXOSC4, CRTC2, SIRT7, ALMS1, PLA2G1B, SIRT5, MUL1, PTPN2, PGF, MLX, OLR1, DSE,
CALM3, CALM2, SLC27A1, CPE, FOXP2, MPO, IL2RA, CISD1, SPP1, SLC19A2, AGPAT2, MAPK3, ADCY2, TLR2, SGK1, ADAMTS9, DNTT, LDB3, ACLY, SRC, CD40, EDNRA, TRIB3, IL2, MPIG6B,
SREBF2, MICA, CYP2C9, FASLG, ANXA5, SH2B1, HSD11B2, FGF2, H6PD, TIMP1, HLA-DRB5, IL1RN, NFE2L2, NFIA, GSK3B, RPS6KB1, LMNA, LPIN1, CD34, BTC, FFAR2, PTF1A, KLF11, SLC37A4, PTEN,
AIRE, PLA2G7, GGCT, TG, NOX1, LCN2, IL4, MYDGF, ADCYAP1, HCRT, HLA-DRB4, NPR1, ITGAM, BCHE, ACACA, CIDEC, PCK2, LCAT, GK, VASP, CAMK1D, GUCY2C, USF1, VIP, AMH,
MSTN, ANGPTL4, HSPA4, CFD, F8, SMUG1, CHKB, MIF, NLRP3, TKT, PLN, ACADVL, PON2, BSCL2, TH, OR10A4, THBS1, ESR1, PCNA, HLA-E, KCNJ12, MPV17, CLEC16A, CYGB, FURIN,
GRB14, NDUFS4, PLAGL1, APOM, TBC1D4, RAPGEF4, EIF2S1, MGP, PCSK2, TGM4, LYZ, PNPLA3, IARS1, NFIB, CARD17P, ATP4A, GNB3, SMAD2, FN3K, ATP12A, ACTB, CRY1, AGL, CAV1, CCR2,
SLC16A1, CHGA, HAND2, ACTG1, KCNJ8, INSIG2, STX4, HIF1A, MLN, STYX, RPS6, EPHX2, IKBKB, ZFP57, MLYCD, JAK2, ANGPT1, STAT1, NOTCH2NLA, FNDC5, RAC1, TRPV1, TNNI3, GRP, NTS,
TSPO, MME, PIK3C2A, CD68, CSN2, HLA-DPB1, FGF1, ACHE, ATP1A1, RAC3, PDE3B, HLA-DMA, PDGFB, CYP3A4, CPT2, F5, MEN1, CYP7A1, OGA, TXNL4B, TP53, GJA1, KL, EIF4EBP1, ADRB2,
CNDP1, OCLN, GLB1, FBXO32, FLT1, NFAT5, OR10T2, HMGCL, ATF3, CORT, NNT, KDR, GC, ABCG1, TMEM18, ADIPOQ, SERPINF2, GANC, CEL, LOXL2, MC3R, GPD2, ASRGL1, CD80, DPT,
PAX6, FAM3B, TNFRSF1B, CRY2, NFKBIA, GJD2, DGAT2, CREM, CYP2C8, NFIC, PSMD9, NFIX, HMGA2, HSPA5, SLC5A1, AHR, GLS, CYP2B6, EDA, GNPDA2, C2CD4B, PPP1R3A, ACP3, TREH, NES,
MDH2, CD1D, ADRA2A, DLK1, CARTPT, SELENOS, GYS1, NKX6-1, SELL, ADCY5, CDKN2B, BBS2, TNFRSF1A, STXBP3, CD86, RUNX2, C4A, CXCL12, CELA1, SOX17, ELANE, HRAS, MDH1, CASP9, PRF1,
LTA, PF4, OR10K2, GYS2, IL1A, EPHA4, SLC2A12, CELA3B, CRAT, MIOX, PAPPA, MMD, GRB10, CD44, DBH, AFP, NR1H3, NDUFS7, ADA, OR4F29, LRBA, KLK3, NLRP10, GPR39, SLC47A1,
PPARGC1B, MFN2, ATP2A2, CTSB, BDKRB1, OXCT1, THY1, CXCL8, NR1I3, ANGPT2, APOA4, TIMP2, LCT, SORBS1, SERPINA6, NTF3, CAMKK2, KHK, DUSP9, SEPTIN3, SEC16B, MAPK9, PER3, HMGA1, LOX,
MYD88, KCNMA1, DGKB, FXN, IFNA1, PPP1R12A, NPHS2, CNOT2, DLX3, FLNA, UBASH3A, BMP7, CDK5, KLK1, CLOCK, ACADL, AMBP, CCKAR, FGF19, PLIN2, H3-7, DUOX1, FFAR3, GPANK1, SIK2,
CCR5, KCNAB2, SLC5A4, SLC2A8, TFPI, SLC22A1, ROCK1, HAMP, H3-3B, H3-3A, CPB2, AAAS, ROCK1P1, ELMO1, MAPK14, OMA1, SOCS1, ACP1, CD276, SELENBP1, ENSA, NOTCH2, BRS3, SOD3, PIK3CB,
ACSL1, FOXO6, TFRC, SH2B3, RAPGEF1, DUOX2, NUDT10, SLC22A2, AQP7, GCLC, PTGIR, HMG20A, KMT2A, SLC16A7, PROS1, CISH, S100B, MNX1, CBS, TBC1D1, PTGS1, HTR1A, GJA4, SPINK1, PRDM16,
PRSS1, GNB1, CYP2C19, PI3, EPO, MMP1, KCTD15, ERAS, GLUL, TES, LIPG, AGMO, SLC29A3, TRAC, INSIG1, ATG7, MEGF6, BMP2, CD59, GPR84, HPSE, RYR2, NT5E, GFPT1, MAF,
RFX6, SMAD3, CASP8, SDC2, GANAB, LAP3, ACADM, CYP27B1, PCSK9, SLC2A5, FGF23, GCH1, UNC13B, PROM1, UTS2R, CXCL9, RPTOR, CFTR, CHD1L, CEBPB, GFPT2, TJP1, HAGH, CLTRN, PYCR1,
SLC25A20, ME1, ALDH2, ACOT7, BDH1, ESAM, APOC2, ELOVL6, NOS1, PPT1, SLC2A10, LTF, NDUFS3, ERP44, ESRRA, PTPN5, ACADS, NRF1, SLC18A2, CIDEB, ROCK2, SLC25A19, SOST, BCL2L11, BCL2L1,
TNS1, STX8, SNAP23, SI, NEGR1, ARRB1, PTMS, C2CD4A, CDH5, KEAP1, TFAP2B, ITGA2, HBEGF, NSF, CCND1, GUSB, FOXO3, IGF2R, MOGAT1, GPX3, LGALS1, IGLV2-8, BMAL1, MOGAT2, ACMSD,
RNASEH2A, ELP1, NPC1L1, CCL5, F2R, MARK3, CMA1, OPRM1, MADCAM1, MTCH2, IGFBP5, RDH11, SAA1, COASY, APLNR, GNAT3, ACO2, GSTM1, SLC9A1, SYNPO, CADM1, SMAD7, C3, CBLIF, OR10K1,
GSK3A, CASR, NUTM1, IL7R, CFB, SLC60A2, TLR3, PEA15, PSMC6, GAN, REL, CYP1A2, PTPRN2, CAMK2G, PRSS21, HAVCR1, SCG5, ODC1, LRP2, TRDN, PREP, SPTA1, HMGCS2, AQP2, PCLAF,
AFG2A, NIN, IFNG, SDS, CXCR3, RNLS, BMP4, FBL, BECN1, PRKAA2, IDH2, CA2, LGALS3, ARHGEF11, ABO, HSH2D, CTSC, FRMD3, NPEPPS, CHAT, ACAP3, HSP90AA1, CYP11B2, MBTPS1, UNC13A,
RRAD, PTPA, WDFY2, ENHO, SYP, SMPD1, DNM1L, FABP3, ANG, DPP7, CBL, PPAN, HYOU1, FAIM2, TNFSF10, HDAC9, CNTF, UGCG, MB, PTGDS, SERPINA10, NDUFB6, AR, ADORA1, MN1,
STAT4, SLC2A9, ANGPTL3, FN3KRP, P4HB, ARAP1, SIRPA, NELFCD, CYP2D7, BBX, CDKN1C, GRB2, ABCG2, NCR3, PTGIS, APPL1, CSF2, LRSAM1, PLEK, NGFR, CYP2D6, PRDX5, SORT1, FBLL1, WRN,
DDAH1, ADAM30, GATA4, KLKB1, HAND1, LST1, GFAP, PON3, GPAM, SPATA21, PIK3R1, LRP6, NR1H2, HSP90B1, LDHA, PPP4C, MEMO1, APOH, HDC, NLRP1, CHAD, HBD, ESR2, ETFDH, APOL1,
TRIM37, CD1C, DCN, GDF15, PPP1R3C, AP3S2, BBS4, PRSS16, BHMT, TAT, GSTT4, GSTT1, CCND2, CCL3, NOTCH1, EXT2, THUMPD1, LYPLAL1, FHL1, BCKDK, CTSS, ARHGEF16, NOS1AP, CD226, SUCLG2,
VAMP4, FADS3, RIPK4, F9, TALDO1, FYN, CHN2, ADRA1D, BGN, FOXO4, TBX21, FBLIM1, S100A8, HSD3B1, ADAM17, PRSS3, BCL2, SLC27A4, NPY5R, CXCL1, MMP3, CELSR2, BCL11A, IPMK, CD163,
SERPINB1, AFF2, NEIL3, SRR, TSC2, CD63, ADD1, CAPSL, CAVIN1, WDR11, ZBED3, CHCHD2P9, ZFAND6, ZFAND3, ATP6V1H, CDK4, LCK, PSRC1, GYG1, FOXC2, ARNT, ITGB3, CALB1, PDCD1, SMTNL1,
ADRB1, LGALS4, ITGAL, KCNJ3, PLIN5, SEBOX, BDKRB2, EGR1, TFCP2, DAXX, STXBP1, MAPT, STK39, ONECUT1, PNMT, SRI, OAS1, ARHGEF12, CAPNS1, CCL4, IMMT, CHRFAM7A, KCNJ13, SYTL4, IL31RA,
SP1, SLC29A1, PCTP, PRDX4, ELOVL2, CLPS, TRPC6, VPS13C, IRF1, WAPL, PAX3, SLC5A8, C5AR2, SLC6A7, GLP2R, ITPR3, RHOQ, LNPEP, CD38, IGLL5, PDK4, ME2, ANGPTL6, KIF11, CD69,
KRT19, NR1I2, NMB, NT5C, CDK11A, SHH, GPRC6A, GALP, APEH, STIM1, MAP3K5, CDKN2A, MIXL1, GNA15, CISD2, WDR20, RELA, PDSS1, CMKLR1, NPY2R, DIO2, SYT7, FCF1, VIPR1, ATP11A,
IGLV5-52, MC2R, GK5, PCP2, SEL1L, TRPM6, STAR, NPPC, REG1A, ECI1, ECE1, PDE3A, APP, PTPRF, PROX1, NUCB2, GPLD1, EGFR, KLRB1, DDAH2, AGXT2, SMR3A, AIF1, OR6B2, AIFM1,
KLF2, PFKFB2, ADCY8, SLC22A5, SLCO1B1, NANOG, CYP2R1, CES1, HSPA1A, EDN3, TCF19, HCAR2, TPI1, NGDN, IDO1, P2RX7, NOVA2, GSTM2, NLRP12, TYRO3, GNA11, GPER1, TRIB1, BACE1, GATM,
PIK3CG, CTH, PRPS2, MAP4K4, SDF4, PDYN, PGD, STX1A, FOXA3, VAMP2, EIF4E, MMP8, ILDR2, ACOX1, SOX9, KLF15, P2RX4, ENO2, CYP2J2, HECTD4, UMOD, SLC8A1, HMOX2, SP7, POLG,
ART3, ACSS2, ATP2C1, MYH9, TBX1, APOO, RTN4R, TGM2, GLRX, SLC11A1, AANAT, PRKAA1, SRY, HRK, PRKN, RXRA, SPSB1, GRK2, CAST, BBS1, GATA6, KLF7, FABP5, CRHR1, AQP9,
SLC6A4, SPARC, MAFB, ITGA4, FICD, IL6R, PSMB1, PTPMT1, GPR146, MCAM, F12, PSMD6, CKM, CYP4A11, CD101, HIRA, OR10R2, CLCN6, GPR142, PRKAB1, CA6, DDC, IL18RAP, RELB, HBB,
ALDOB, MEF2C, TNFAIP3, LPIN3, USF2, ADO, ABCG8, CR1, KCNK16, EFS, HSF1, PASK, DCAF17, SLC2A6, ZC3H12A, PIDD1, MAPK8IP1, MAEA, OPA1, CTSD, ATM, MYH6, CFH, CALR, SLC22A8,
TIMP3, EPRS1, HTR2C, STAT5B, ACAT1, STC1, UQCRC1, FUT2, MCM8, HPGDS, PAH, BACH2, PANK1, WT1, CAV3, ARG1, ABCG5, MMP14, S100A9, CALCR, RAPGEF2, SLC27A6, ANK1, MOGAT3, ERBB2,
DDIT4, NSD2, HMGCS1, IGFBP7, UGP2, CDK2, PRKCD, DEGS1, GZMB, MCHR1, FUS, HSPA8, ANPEP, CSN3, FSTL3, GYPA, CYP21A2, LRPAP1, NDUFA5, HES4, KRT18, SLC29A2, APOC1, MYEF2, RAB3A,
FAAH, STATH, FGB, NCOA5, LGR5, BBS5, SLC16A13, MAS1L, EFHB, MAS1LP1, LARGE1, MNT, MYO5A, LRP5, PLEKHN1, SLC30A5, TLR9, CFAP74, TIMM44, CD5, PRKCZ, DOC2B, PCBD1, KLF10, PHLPP1,
UCN3, FCRL3, TADA1, SH2B2, PDPK1, LPIN2, TRPC1, IL21, PGM1, IGLV1-47, FLAD1, PLCH2, SLC10A2, PRDX2, GPR55, SYT8, MRPS7, PDXDC1, GPR107, ABCB1, SPTB, MPI, YY1, ILK, DNAJC3,
CTRB2, TGFBR2, KIR2DL3, DYNC1I2, MSX2, ALOX12, GATA3, PRPS1, ME3, IGFBP6, FST, VPS26A, ADAD1, RICTOR, SLC2A4RG, CYBB, TPH1, MGLL, OGDH, PPCS, OPTN, MGAT5, DFFA, KAT2B, PSMA6,
KCNJ15, S100G, LUZP6, SLC16A3, PRDX1, RANBP3, ADK, CLU, SLC38A2, SPAG7, TXN2, BHLHE22, KIR2DL1, ERBB3, PCSK1N, NFKB1, GALNT2, RALGPS2, PLA2G2A, NR5A2, BMP2K, ALAD, HSPB7, PROP1, IER3IP1,
PZP, GCLM, LSR, NR2C2, CLDN5, S100A12, CDKN1B, TIMP4, TP53INP1, HES5, MAP1LC3B, C1QTNF6, SIK1, ATP2A1, C1QTNF1, CACNA1H, REG3A, IGFBP4, PHTF1, LAMA3, DFFB, GAP43, SSTR5, MARCHF7, PRKCSH,
CNDP2, SLC35E2B, TNFRSF14, DOCK7, DKK1, ACAT2, RXRG, DRD2, TNFRSF21, IVD, CYB5A, TAF5L, CA1, FBN2, TFR2, AQP3, GRN, CDC42, PLIN3, KCNE1, CDH4, GP1BA, WNT3A, PGC, ZNHIT3,
RPS6KA1, AZGP1, P2RX1, FOXD3, COL18A1, PEMT, FBXO27, NAA25, HJV, SOCS2, FADD, RPIA, TTN, GSTK1, PTDSS1, CRYZ, BBS7, COL1A2, UBL5, CX3CR1, CIITA, TRIM45, MET, TAS2R38, SZRD1,
TRPM5, NQO1, KCNJ10, ASAH2, DBI, EED, AKT3, CDKN1A, SLC16A4, CPA1, NPR3, GNMT, IRS4, ETFB, TNMD, SGIP1, GDNF, UBQLNL, GPR183, TNFSF11, KCNA2, TTC34, POLB, EEF2, TBL2,
MCF2L2, SIK3, CEACAM1, FBP2, MAP2K3, PLA2G4A, DEAF1, CEBPD, CCNA2, CD19, XDH, TNFRSF18, CTSL, EIF3F, PTHLH, SERPINH1, ZMPSTE24, CPB1, TAGAP, SLC39A7, SEM1, MARK2, KLB, ASPSCR1, RGN,
SLC52A2, RSKR, POR, NCOA1, MT1A, TDO2, PRKG1, IL17A, PEG3, WNT10B, THEM4, INTS11, IRAK1, PTGES2, TBXAS1, KCNB2, RER1, SLC29A4, GPAT4, CEACAM21, ALOX15, TEAD2, MMP7, MLNR, SLC6A2,
SYNM, NOCT, H2BC1, ACTN4, BMAL2, PHKB, PRKD1, RHAG, POU2F3, SLC43A2, CD48, PROC, GRHL1, ALPI, C3orf18, CACNA1E, MACF1, SP6, PPP2CA, BCR, BCS1L, NADK, LACTB, APOLD1, FBXO17,
ZNF410, M6PR, TNFRSF9, SLC36A2, LBP, ARRB2, ATP2A3, CRHR2, MRPS31, CPT1C, FOXA1, PRB3, IL1R2, CYP1A1, HDAC3, ACAA2, NEDD4L, OSBPL8, PDK2
